Organism: Mus musculus
Source: miEAA, miRPathDB GO Biological process mature

microRNAs (5):
mmu-miR-127-3p, mmu-miR-142a-5p, mmu-miR-291a-5p, mmu-miR-291b-5p, mmu-miR-582-3p

microRNA set: cell surface receptor signaling pathway involved in cell-cell signaling
